Organism: Homo sapiens
Source: Harmonizome dataset GeneRIF Biological Term Annotations
Set type: biological term
Association: gene-biological term associations from literature-supported statements describing functions of genes
Measurement: association by literature curation

Genes (9):
DIO1, DIO2, ROR2, NLRC4, GSTM1, NQO1, DIO3, GBA1, WNT5A

Gene list: clan
